Organism: Mus musculus
Source: DIANA-TarBase v9

Targets supported by HITS-CLIP (1):
Pptc7

microRNA: mmu-miR-6769b-5p
